coated vesicle (GO:0030135)
Mus musculus, miEAA, GO Annotations indirect mature

microRNAs (21):
mmu-miR-1930-5p, mmu-miR-1907, mmu-miR-322-5p, mmu-miR-497a-5p, mmu-miR-1199-5p, mmu-miR-3102-5p, mmu-miR-3473c, mmu-miR-1a-3p, mmu-miR-195a-5p, mmu-miR-3074-5p, mmu-miR-15a-5p, mmu-miR-1968-5p, mmu-miR-136-5p, mmu-miR-3093-5p, mmu-miR-3102-3p, mmu-miR-466d-5p, mmu-miR-466l-5p, mmu-miR-466k, mmu-miR-16-5p, mmu-miR-466i-5p, mmu-miR-15b-5p
